GO term: type 2 immune response
Species: Canis lupus familiaris
Database: Gene Ontology annotations
Description: An immune response which is associated with resistance to extracellular organisms such as helminths and pathological conditions such as allergy, which is orchestrated by the production of particular cytokines, most notably IL-4, IL-5, IL-10, and IL-13, by any of a variety of cell types including T-helper 2 cells, eosinophils, basophils, mast cells, and nuocytes, resulting in enhanced production of certain antibody isotypes and other effects.
Identifier: GO:0042092
Parent terms: is a immune response
Child terms with annotated genes: T-helper 2 cell differentiation (4)
Aspect: biological process
Evidence codes: IBA biological aspect of ancestor; IEA electronic annotation

Genes annotated directly (2):
- BCL6B (BCL6B transcription repressor): involved in, IBA
- TRAF3IP2 (TRAF3 interacting protein 2): involved in, IEA

Further genes annotated to more specific terms (4):
- KMT2A (lysine methyltransferase 2A)
- MEN1 (menin 1)
- BATF (basic leucine zipper ATF-like transcription factor)
- GATA3 (GATA binding protein 3)
